increased tongue papilloma incidence
Mus musculus, Mouse Genome Informatics, Mammalian Phenotype annotations of single-gene genotypes

greater than the expected number of benign tumors consisting of villous or arborescent outgrowths of fibrovascular stroma covered by neoplastic epithelial cells in the tongue

Identifier: MP:0030257
Parent terms: is a increased oral papilloma incidence; is a increased tongue tumor incidence

Genes whose perturbation gives this phenotype (1):
- Atp2a2 (ATPase, Ca++ transporting, cardiac muscle, slow twitch 2): Atp2a2<tm1Ges>/Atp2a2<+> PMID:11389134
